# LIMD1 (LIM domain containing 1)

Organism: Homo sapiens
Source: TFLink, small-scale evidence

Targets (1):
- HIF1A (hypoxia inducible factor 1 subunit alpha): inferred by curator [TRRUST]; PMID 29087512, 22286099
